MDST8
Homo sapiens, Harmonizome dataset COSMIC Cell Line Gene CNV Profiles

cell line derived from large_intestine (Cancer Cell Line Encyclopedia)

Set type: cell line
Association: gene-cell line associations by copy number variation of gene across cell lines
Measurement: copy number variation by microarray

Low copy number (5):
- RHD (Rh blood group D antigen)
- OPHN1 (oligophrenin 1)
- AR (androgen receptor)
- YIPF6 (Yip1 domain family member 6)
- MIR4509-1 (microRNA 4509-1)
